GO term: PeBoW complex
Species: Danio rerio
Database: Gene Ontology annotations
Description: A protein complex that is involved in coordinating ribosome biogenesis with cell cycle progression. In human, it is composed of Pes1, Bop1, and WDR12; in Saccharomyces the proteins are known as Nop7p, Erb1 and Ytm1 respectively.
Identifier: GO:0070545
Parent terms: is a nuclear protein-containing complex; part of nucleolus; part of 90S preribosome
Aspect: cellular component
Evidence codes: IBA biological aspect of ancestor; ISS sequence or structural similarity

Genes annotated directly (3):
- pes1 (pescadillo ribosomal biogenesis factor 1): part of, ISS; IBA
- wdr12 (WD repeat domain 12): part of, ISS; IBA
- bop1 (BOP1 ribosomal biogenesis factor): part of, ISS; IBA
